Organism: Homo sapiens
Source: Gene Ontology annotations
Aspect: cellular component
Evidence codes: IBA biological aspect of ancestor; IDA direct assay; IEA electronic annotation; IMP mutant phenotype; ISS sequence or structural similarity

Genes annotated directly (8):
- MYL4 (myosin light chain 4): is active in, IBA | located in, IMP PMID:14985854
- MYL3 (myosin light chain 3): located in, IDA PMID:16675844
- MYBPC3 (myosin binding protein C3): located in, IDA PMID:10024460; IDA PMID:19850579
- PPP1R12A (protein phosphatase 1 regulatory subunit 12A): is active in, IBA | located in, ISS; IEA
- ANK2 (ankyrin 2): located in, ISS
- PPP1R12B (protein phosphatase 1 regulatory subunit 12B): is active in, IBA | located in, ISS; IEA
- MYL7 (myosin light chain 7): located in, IDA PMID:15621049
- KLHL40 (kelch like family member 40): is active in, IBA | located in, IEA

Genes annotated directly: located in, IEA (8):
ANK1 KAT2B LMOD3 MYH1 MYL2 RPL15 RYR2 UNC45B

Further genes annotated to more specific terms (26):
DST, SLMAP, ATP2A1, TRIM63, MYOM3, PPP2R5A, NBR1, MYBPC2, KCTD6, MYBPH, OBSL1, SPTBN1, LMOD2, LRRC39, ENO1, MYOM2, SMTNL1, KLHL41, CMYA5, SMPX, MYBPC1, CRYAB, OBSCN, MYOM1, ALDOA,
TTN

GO term: A band
The dark-staining region of a sarcomere, in which myosin thick filaments are present; the center is traversed by the paler H zone, which in turn contains the M line.
Identifier: GO:0031672
Synonyms: A disc; anisotropic disc; Q disc; transverse disc
Parent terms: is a cellular anatomical structure; part of sarcomere
Child terms with annotated genes: C zone (1); M band (28); H zone (2)
